Transcription factor: PAX2 (paired box 2)
Species: Homo sapiens
Database: ChEA3 tissue library, endocrine glands
Content: genes co-expressed with the factor in samples of this tissue

Co-expressed genes (300):
NKX2-5, KRT81, SLC7A5, ZNF488, LY6K, NYX, ZIC2, HNF1B, IRAK1, WNT10B, CNN2P1, MGAT5B, GBX2, ELFN2, BTBD16, CTB-60B18.15, B4GALNT1, BCO1, PKN3, RHBDL3, SLC17A3, ACTL8, FOSL1, RP11-381E24.1, LMNB2,
SKA3, TAS2R2, MCM4, MKI67, SAPCD2, RP11-564D11.3, GALNT14, FOXM1, TCF19, TFAP2A, WWTR1, CGB8, MYBL2, ZWINT, RP11-356M20.1, NCAPD2, NCEH1, SERTAD4, GPR45, NOLC1, RP11-1166P10.1, TFDP1, COTL1, KIF18B, CEP55,
GNRHR2P1, TM4SF18, PLEC, SNX18P7, PARP1P1, KIF11, LRRN4, WNT7B, NCAPH, AC125634.1, LFNG, TACC3, ADAMTS3, KRT85, SHCBP1, ANLN, ALX4, PHF19, CPNE7, RRAS2, TRNP1, AC013444.1, RP11-815J4.7, ALPK2, RAD54B,
LBR, S1PR5, MYH16, RP5-903E17.2, RP11-805F19.4, PTDSS1, DHFR, KIFC1, BOP1, TYMS, HAVCR1, PAICS, ARHGAP11A, RP11-101E3.5, ECT2, TUBA1C, POP1, SACK1D, TOR4A, CCNA2, HKDC1, SMC4, AC005077.14, CIMIP2C, UBASH3B,
APOBEC3B, CCT3, PLK1, NUP188, KRT87P, CDCA8, ARSL, NIBAN1, ERCC2, TMPO, CNIH2, RRS1, HDGF, JPT2, ABCA12, TRPV4, PABPC1, TM4SF19-DYNLT2B, TPX2, GOLGA8UP, ANKRD33B, CES1P2, RP11-125H8.1, MCM6, UHRF1,
TIMELESS, MSANTD3, CH17-296N19.1, SLCO1B1, CALB2, WDR5, UCK2, ESPL1, ENO1, CSE1L, RP11-49I11.2, PKM, INCENP, RP13-644M16.5, KPNB1, PSMD2, TUBB, HGH1, RACGAP1, CDCA7, FOXF2, SLC7A1, FEN1, CBX2, GAS2L1,
RP4-576H24.4, TMED10P1, MTFR2, NUCLEOLIN, FLNA, DHFRP1, RAD21, RP11-49I11.3, OR1F1, CAD, FANCI, POLR3G, HJURP, NECTIN1, MTDH, AC006026.9, CARM1, RP11-989E6.13, NCAPG, RP11-573D15.1, VARS1, CATSPERQ, UGT2B7, S100A16, C12orf75,
INTS8, PSRC1, OSCAR, KCNMA1, CDCA5, HSP90AA1, METAP1, NPM1, B3GALT5, KIF4A, ARL4C, FJX1, PKHD1, RP11-424C20.2, DHX9, IPO4, EPRS1, KHSRP, MPZL1, EXT1, ARMC1, DDX21, NEK6, OR2AG2, TOMM40,
LOXL2, ARHGAP23P1, PLK2, TTLL12, WNT5B, CHRAC1, LL0XNC01-240C2.1, DNMT1, GINS1, TAF5L, KIF14, RPSAP70, PSMD3, GUCA1C, EIF5A, OR1F2P, MCIDAS, KIF23, RP11-671M22.4, RGS20, IGSF23, TEX19, TERF1, RP11-146E13.5, GGH,
AC002310.13, PRKCE, SETP4, MCM2, CHD1L, ROPN1L, ERLN, TUBB4B, LRRC20, KIF20A, ADISSP, TGS1, LMNB1, SP140, CDKN2A, CACYBP, PLEKHA6, H2AC3P, TMEM250, CSPG5, PRR11, DARS2, TEDC2, LAMB3, HNRNPF,
LZTS1, NBN, FAM81A, RP11-318K12.1, ANP32B, SLCO1B3, BNC1, SCRIB, RAVER1, RP11-545J16.1, AC005363.9, TOP2A, PRKDC, NUS1P2, SMC1A, MCM3, AC243687.1, ERLIN1, RP11-603B24.2, DSCC1, EHD1, FLG, RP11-411B10.8, SMC3, C11orf16,
CYP2J2, C18orf54, RPS2P5, RP11-40F6.1, TNFRSF11A, RP11-697E2.6, AURKA, FIGNL1, CHST3, RRM2, NKX3-2, HNRNPLP1, IARS1, CENPF, HSPA8, EIF3B, MMP17, RUMY3, SLC67A1-AS, TCOF1, SLC35F3, DNAAF5, RP11-759L5.2, CDC45, ASAP1
